# PMC7994414-41598 2021 86286 MOESM4 ESM.docx-0-GUCY2D GUCY2D

Organism: Homo sapiens
Source: Enrichr library Rummagene kinases
Set type: gene sets mined from supplementary tables of open-access papers
Resource: https://rummagene.com/

Genes (124):
ABAT, ACAA2, ACADS, ACP3, ACSL6, ACSM2A, ACSM2B, ACSM3, ACYP1, ADA, ADH5, AFMID, AHCY, AHCYL2, AK1, ALAS1, ALDOC, ALOX12, AMDHD1, AMT, ASL, ASNS, B4GALT1, BPNT1, BST1,
CAT, CBR1, CBR3, CBS, CDIPT, CHKA, CHST12, CNDP1, CPT1C, CYP26B1, CYP2U1, DCK, DDO, DGAT2, DGKA, DGKG, DLD, DPYD, ECI2, ENOPH1, ENPP3, ENPP6, ENTPD1, ENTPD5, FPGT,
GAL3ST1, GATM, GMPPA, GNMT, GNPDA2, GPT, GSR, GUCY2C, HAAO, HEMK1, HEXA, HMGCL, HPRT1, IDH1, INMT, INPPL1, LDHB, LDHD, LPCAT2, LPCAT4, LPL, LYPLA1, ME3, MGST1, MTHFD2,
MTR, NEU4, NME3, NOS1, NT5C, OGDHL, PAFAH1B2, PAFAH1B3, PAPSS2, PCYT1B, PCYT2, PDE1C, PDE3B, PDE6G, PFKFB3, PFKL, PGM2, PGS1, PIK3C2B, PIPOX, PLA2G4A, PLCB2, PLCB3, PLCB4, PLCD3,
POLD3, POLR1E, POLR2B, POLR2L, POLR3A, POLR3H, PTGDS, PTGES, PYGM, QPRT, RDH10, RDH8, RETSAT, SGMS2, SHMT2, SMS, SORD, SUCLG1, SUCLG2, TK1, TRMT11, TYMP, UCK1, UROS

Study: PMC7994414
